BAP1
Homo sapiens, miEAA, NPInter mature

microRNAs (3):
hsa-miR-93-3p, hsa-miR-1229-3p, hsa-miR-877-3p
